Organism: Homo sapiens
Source: Harmonizome dataset LINCS KinomeScan Kinase Inhibitor Targets
Set type: small molecule
Association: kinase-small molecule associations by percent inhibition of kinase by small molecule
Measurement: chemical bioactivity

Genes (20):
AURKB, RET, FLT3, EPHB6, MAP4K5, AXL, LCK, MUSK, EGFR, ERBB4, HIPK4, CSF1R, MKNK2, AURKA, CDK11B, TIE1, NTRK1, BTK, NTRK2, BLK

Set: Barasertib
